arginine-tRNA ligase activity
Saccharomyces cerevisiae S288C, Gene Ontology annotations

Catalysis of the reaction: ATP + L-arginine + tRNA(Arg) = AMP + diphosphate + L-arginyl-tRNA(Arg).

Identifier: GO:0004814
Synonyms: arginyl-tRNA synthetase activity
Parent terms: is a aminoacyl-tRNA ligase activity
Aspect: molecular function
Evidence codes: IBA biological aspect of ancestor; IDA direct assay; IEA electronic annotation; ISA sequence alignment

Genes annotated directly (2):
- MSR1 (arginine--tRNA ligase MSR1): enables, IEA; IBA; ISA PMID:7607232
- YDR341C (arginine--tRNA ligase): enables, IDA PMID:9622124; IEA; IBA
